# leukocyte adhesion deficiency 3

Organism: Rattus norvegicus
Source: Rat Genome Database disease ontology annotations
Evidence codes: ISO sequence orthology; ISS sequence or structural similarity

A leukocyte adhesion deficiency that is characterized by a defect in beta integrins 1, 2, and 3; which impairs the integrin activation cascade and has material basis in mutation in FERMT3 gene on chromosome 11q12.

Genes annotated directly (3):
- Fermt3 (FERM domain containing kindlin 3): ISO from CTD; ISO from OMIM; ISO from ClinVar PMID:16199547; 2 more
- Itgb2 (integrin subunit beta 2): ISO from ClinVar PMID:25741868
- Rasgrp2 (RAS guanyl releasing protein 2): ISS from MouseDO

Identifier: DOID:0110912
Synonyms: IADD; integrin activation deficiency disease; LAD1V; LAD1 variant; LAD3; leukocyte adhesion deficiency 1 variant
Parent terms: is a leukocyte adhesion deficiency
